Organism: Homo sapiens
Source: Human Phenotype Ontology gene annotations

Genes with this phenotype in their diseases (1):
- BCOR (BCL6 corepressor): microphthalmia, syndromic 2 (OMIM:300166, 3/3)

Phenotype: Contracture of the proximal interphalangeal joint of the 3rd toe
The proximal interphalangeal joint of the 3rd toe cannot be straightened actively or passively.
Identifier: HP:0100349
Synonyms: Camptodactyly of the 3rd toe
Parent terms: is a Camptodactyly of toe; is a Flexion contracture of 3rd toe
